Organism: Homo sapiens
Source: miEAA, NPInter mature

microRNAs (34):
hsa-miR-105-3p, hsa-miR-1246, hsa-miR-1272, hsa-miR-1305, hsa-miR-1322, hsa-miR-150-3p, hsa-miR-183-3p, hsa-miR-196a-3p, hsa-miR-196b-3p, hsa-miR-219a-2-3p, hsa-miR-28-3p, hsa-miR-3134, hsa-miR-3161, hsa-miR-3173-3p, hsa-miR-331-3p, hsa-miR-374a-3p, hsa-miR-378a-3p, hsa-miR-378c, hsa-miR-4297, hsa-miR-483-3p, hsa-miR-488-3p, hsa-miR-490-3p, hsa-miR-513c-5p, hsa-miR-514b-3p, hsa-miR-548d-3p,
hsa-miR-561-3p, hsa-miR-587, hsa-miR-601, hsa-miR-609, hsa-miR-634, hsa-miR-654-3p, hsa-miR-664a-3p, hsa-miR-760, hsa-miR-922

microRNA set: KIAA1244
